Organism: Homo sapiens
Source: Harmonizome dataset HMDB Metabolites of Enzymes
Set type: metabolite
Association: protein-metabolite associations by manual literature curation
Measurement: association by literature curation

Genes (34):
LIPF MOGAT1 MTTP CES1 CETP CPT1B APOA4 PNPLA3 P4HB PNLIPRP2 LIPG CPT1A APOA5 DGAT1 LIPE MOGAT2 LIPC CD36 SLC27A1 MOGAT3 MGLL LIPA PNLIP APOB APOC3
DGAT2 CEL PNPLA4 PNLIPRP1 CPT2 APOE PLB1 APOA1 LPL

Gene set: TG(22:2(13Z,16Z)/18:2(9Z,12Z)/22:4(7Z,10Z,13Z,16Z))
Link: http://www.hmdb.ca/metabolites/HMDB54492
